Compound: AKT INHIBITOR LY2780301
Species: Homo sapiens
Database: DGIdb

Targets (4):
- RPS6KB1 (ribosomal protein S6 kinase B1): TTD
- PIK3CA (phosphatidylinositol-4,5-bisphosphate 3-kinase catalytic subunit alpha): JAX-CKB
- AKT3 (AKT serine/threonine kinase 3): TTD
- PTEN (phosphatase and tensin homolog): JAX-CKB
